LS1034
Homo sapiens, Harmonizome dataset CCLE Cell Line Gene Mutation Profiles

disease: colorectal carcinoma (Cell Line Ontology, CLO_0007396)

Set type: cell line
Association: gene-cell line associations by mutation of gene in cell line
Measurement: gene mutation by hybrid capture sequencing

Genes (87):
VEGFC, ALPK2, MCF2, NR1H2, TP53, PLK1, NPR1, RIPK4, RIMS2, EIF4E, TRIM36, KAT6A, RBL1, NCAM1, HDAC2, AR, TMEM123, CEP43, MAX, HNF1A, ZAP70, AKAP12, MAP3K6, STAG3, MMP1,
NEK3, FASN, PGGT1B, PAX3, CLTCL1, PRKCA, ETV1, ADGRG4, MYO3B, GRK2, NCOA2, CNTN6, MSH3, FOXO1, PRKDC, TLK1, TRPS1, KRAS, SLCO4A1, EGF, PDGFRA, TACC3, ILK, MAP3K1, NIPBL,
AURKC, CACNB2, FANCC, FANCL, ADCK1, STK31, ADAM28, ADAM17, MAP2K1, MAML3, CSPG4, FLI1, DVL1, PRKCQ, FN1, PIK3C2G, IRS1, PXDN, ABL2, CDC42BPG, CDC5L, FGFR3, BTG1, MAP3K14, COQ8A,
MAPKBP1, CCL3, OBSCN, CREB3L2, APC, PGR, HSPA1B, GRIA3, KLK7, TNK2, PDE4DIP, CXCR4
